Organism: Schizosaccharomyces pombe
Source: PomBase single-locus phenotype annotations

Genes whose perturbation gives this phenotype (10):
- rad52 (DNA recombination mediator Rad52 (previously Rad22)): rad52delta (deletion, Other) PMID:11104907
- rec8 (meiotic cohesin complex kleisin subunit Rec8): rec8-S412A (amino_acid_mutation, Not assayed or wild type, Other) PMID:25579976
- rec10: rec10-cdk-total (amino_acid_mutation, Not assayed or wild type, reporter gene assay) PMID:30640914
- ade6 (phosphoribosylaminoimidazole carboxylase Ade6): ade6-M375 (partial_amino_acid_deletion, Not assayed or wild type, cell growth assay) PMID:19436749
- fml1 (ATP-dependent 3' to 5' DNA helicase): fml1delta (deletion, reporter gene assay) PMID:25414342
- rec14 (Ski complex WD repeat subunit Ski8): rec14-cdk-site2 (amino_acid_mutation, Not assayed or wild type, reporter gene assay) PMID:30640914
- rec27: rec27-243 (amino_acid_mutation, Not assayed or wild type, reporter gene assay) PMID:28469148; rec27-242 (amino_acid_mutation, Not assayed or wild type, reporter gene assay) PMID:28469148; rec27-244 (amino_acid_mutation, Not assayed or wild type, reporter gene assay) PMID:28469148; 2 more
- rec7: rec7-cdk-site1 (amino_acid_mutation, Not assayed or wild type, reporter gene assay) PMID:30640914; rec7-cdk-site2 (amino_acid_mutation, Not assayed or wild type, reporter gene assay) PMID:30640914; rec7-cdk-site1,2 (amino_acid_mutation, Not assayed or wild type, reporter gene assay) PMID:30640914
- tsn1 (translin): tsn1delta (deletion, Other) PMID:18062930
- mek1 (meiosis-specific serine/threonine protein kinase): mek1-T322A (amino_acid_mutation, Not assayed or wild type, Other) PMID:21084840; mek1-T15A (amino_acid_mutation, Not assayed or wild type, Other) PMID:21084840; mek1-T318A (amino_acid_mutation, Not assayed or wild type, Other) PMID:21084840

Phenotype: normal intragenic meiotic recombination
A cellular process phenotype in which the occurrence of intragenic meiotic recombination is normal (i.e. indistinguishable from wild type). Intragenic meiotic recombination can result in gene conversion events.
Identifier: FYPO:0003891
Synonyms: normal meiotic intragenic recombination
Parent terms: is a normal meiotic cell cycle process
